PLA2G15 (Homo sapiens): relations recorded in MSigDB transcription factor motif sets

PLA2G15 has its expression controlled by CUX1; MAZ; SP1.